# embryonic retina morphogenesis in camera-type eye (GO:0060059)

Organism: Homo sapiens
Source: miEAA, GO Annotations indirect mature

microRNAs (37):
- hsa-miR-3973
- hsa-miR-548u
- hsa-miR-574-5p
- hsa-miR-8070
- hsa-miR-489-3p
- hsa-miR-567
- hsa-miR-670-5p
- hsa-miR-552-5p
- hsa-miR-4501
- hsa-miR-223-5p
- hsa-miR-520g-3p
- hsa-miR-4787-3p
- hsa-miR-335-5p
- hsa-miR-377-3p
- hsa-miR-6867-5p
- hsa-miR-4432
- hsa-miR-181a-5p
- hsa-miR-7161-5p
- hsa-miR-877-5p
- hsa-miR-3924
- hsa-miR-888-5p
- hsa-miR-5011-5p
- hsa-miR-5589-3p
- hsa-miR-302c-5p
- hsa-miR-675-3p
- hsa-miR-190a-3p
- hsa-miR-6507-3p
- hsa-miR-2681-5p
- hsa-miR-466
- hsa-miR-198
- hsa-miR-200a-3p
- hsa-miR-148b-3p
- hsa-miR-297
- hsa-miR-1277-5p
- hsa-miR-520h
- hsa-miR-4666a-5p
- hsa-miR-141-3p
